# H3K27me3_Peripheral Blood Mononuclear Primary Cells

Organism: Homo sapiens
Source: Harmonizome dataset Roadmap Epigenomics Histone Modification Site Profiles
Set type: histone modification site profile
Association: gene-histone modification site profile associations by modification of histone near gene in cell or tissue
Measurement: histone DNA-binding by ChIP-seq

Genes (826):
GAL3ST2, KRTAP5-5, OR10H3, BIVM, C8orf34, PRKD1, NEO1, IFNLR1, LUZP2, GXYLT2, ADAMTS16, PDGFRL, DNAAF6, SLC2A14, LAMA2, PRSS48, PLVAP, LMO2, PLA2G2D, ETV7, SLC24A3, TUBB8, PLD1, SAMD5, CKB,
PLXDC2, PLEKHD1, KRT6A, SH2D1B, NEXMIF, IL17RB, GSTA5, CRAMP1, NPB, PIK3R3, GNG13, RASL10B, QRFPR, MS4A13, NLGN2, HS3ST3A1, MIR372, LOC407835, KCNK5, CRACDL, OR4F13P, CCN2, CXCL3, IL17D, CA13,
ACSS3, ENC1, RADIL, BCL7A, PATE1, ALOX5, DTX1, MIR382, KLC2, HYKK, AKAIN1, TBX21, PCLO, MAST4, SPRR2G, ROBO2, C6orf132, MIR379, SLC47A1, EPS8L1, RGS4, OR10G3, PON3, GPR158, CALHM6,
AK7, CDO1, CHST8, OR10S1, BTC, MIR3189, KCTD14, VSX2, CDH8, SLC30A4, UGT1A10, GAMT, EDNRA, CLC, RAG1, CLDN11, IGDCC3, DPY19L2, DCC, HCN2, SMIM10, ANO3, RNF212, PRDX2, MROH7,
F2R, ARMH4, CHL1, UNC5D, DAPK1, RSPH4A, ADAMTS3, DLG5, FSIP2, ESX1, AKR7A3, GPR25, ADAM23, PF4V1, ARHGEF37, ADAM32, KIF21A, UTS2B, NID1, KCNV1, FCGR2A, NUP62CL, REEP6, RBFOX1, PRR35,
MITF, SLAMF9, KCNB2, TRIB2, MIR4464, DIPK1B, GPX6, TLR2, C4orf36, RASEF, SYTL2, MYH11, OTOS, TENT5C, ENO4, CST6, DSG2, NPY2R, FERD3L, FOXI2, MMP16, OR4N3P, IL23R, DNM3, MIR133B,
GGTA1P, SEMA6D, DACT1, UNC80, ME1, TBC1D9, LYPD3, GALNT3, MAGI1, PSG6, CACNA2D1, C7orf33, ACE, ARHGAP42, LRRC18, COL8A1, MIR371A, CNTNAP2, BGN, TMEM163, PAK5, LINC00612, INSL4, FAM184B, IL9,
OR1J1, OR56A3, PTPN13, KCNIP3, SNX22, VIPR2, AMIGO1, TMEM273, FAM81A, AK1, PHYHIPL, DPY19L2P3, COL1A2, ZCCHC18, LONRF2, MPV17L, IRS1, DAPL1, MT1L, TSPAN19, LOC100129620, CDH2, ESRG, PDE5A, ATRNL1,
MEIS1, CYBRD1, DAGLA, SLC22A3, SLC40A1, LRRN1, HOXA1, KLK1, TMEM40, ANGPTL2, MUC12, TUFT1, MPZL2, SMPDL3B, RUNDC3B, LOC646903, MGC2889, DACH1, CNTN5, PIGZ, EPHX4, OR2W1, ANO4, SYNE2, NEXN,
PNMA3, TGIF1, SPAG17, OR5B3, GARIN1B, ZSWIM2, LINC00272, MGARP, FXYD6-FXYD2, IGFBP7, BEND5, KRT8P41, RIPOR1, COL6A2, LOC284798, FBXL7, CYP2W1, ADRA1A, RASGEF1A, GDF11, LRRC25, CYP4F2, MAP1LC3C, NOTUM, SNX31,
IRX1, LOX, AOX1, FN3K, NRCAM, NMU, LCE6A, BEX1, AKR1D1, M1AP, ZNF177, MMP24, BEX5, ARID3C, FLT4, PTPRR, BMP6, SHISAL2A, GRIK1, MIR153-2, SLC34A2, TSSK3, BASP1, HEPACAM, ALOX15B,
C1QTNF12, SPRR2F, MAP3K9, SLC12A8, OSBP2, FBXL16, FRMD5, GDPD4, SNX25, GAREM1, ARNT2, ALPK3, RAB32, MIR147B, LOC100506085, GLI3, GCG, FER1L6, SOWAHC, ALDH5A1, MIR1258, MAPK8IP1, SEPTIN10, KCNJ12, CLSTN3,
OPHN1, SIGLEC1, MAP6, SOX13, GREB1L, HTR6, MIR1260A, KCNG1, LOC100631378, NECTIN3, IGF2BP1, IL13RA1, COL24A1, RTL8B, SYDE1, ZNF663P, KRTAP9-9, IGFBP6, HMHB1, GDF1, SEZ6L2, PTGFR, SLC29A2, SERPINB7, PRKG1,
COL14A1, HSD17B14, PDLIM4, HNRNPCL1, LOC339529, SPRY2, TCF7, FMN2, FGF12, CIITA, HECTD2, LRRC75B, OR14I1, LINGO3, CERS1, NKAIN3, IL17C, FUT9, SLC12A1, NRXN1, METTL21C, LMTK1, RGS22, DNAH6, FCRLB,
MIR184, IL1RAPL1, TSPAN11, TCF24, TBX5, GRK1, GABRE, DLX4, SSTR1, MROH7-TTC4, BSND, HBM, UPK2, OR5B2, SLC35G2, KCNG3, OR6P1, RNASE13, CBLN4, PPP1R42, TRIM47, DHRS3, ARHGAP8, ZNF471, RAB11FIP3,
CD8B, FBXO41, KCNN2, ABO, DIO3, SYN3, HOTAIRM1, ZNF695, MALL, CFTR, LOC441025, PRRX1, ATP6V1C2, EEF1DP3, ALPI, MIR130A, ENAH, HS6ST3, OR7E37P, FAM171B, PTPRE, OR5A2, GRAMD2A, MIR4262, HNF4A,
OR10V2P, EREG, OR6Y1, PDE1C, COL11A1, ACADL, MIR203A, SOCS6, SLC30A8, GSG1L, NTNG1, NPY4R, STMN3, ABCA3, CMTM8, SV2A, TMEM255A, CRP, POU3F2, ESRRG, SEC14L4, PDIA3P1, NME5, HIVEP3, CLIP2,
CHDH, CACNA2D2, SEC14L2, LHX5, GPR156, SPRED3, MAP9, PTGS2, MIR31HG, ITPRIPL2, NSUN7, PGM5, TBC1D8B, GABBR2, CCDC40, GIPC3, POGLUT2, ENTREP2, AOX2P, CSRP2, FBXO39, POTEA, SIX4, HAGHL, CEACAM20,
GPR135, FRMD3, PAK6-AS1, MIR203B, RFX8, PAM, ERRFI1, PROKR1, RAB19, MIR346, ANPEP, SESTD1, DOCK3, TBXA2R, ZFYVE28, SPESP1, OR1E1, TRPC4, DENND5B, GALNT13, DMRTA2, MIR4284, CEACAM19, BICC1, UGT1A9,
HES4, NCAM2, BDH1, MIR1908, MIR7-3, MAPK10, ECT2L, GTF2A1L, C1orf94, PRTFDC1, BOLL, LBH, NFAM1, RIMS1, KRT27, CA3, CDC42EP1, VWC2, SDK2, STAC, SLC27A2, C10orf88, ADAMTS19, TRPM3, DNAJB8-AS1,
DIRAS1, GOLIM4, TTC7B, KLK3, CRISPLD1, ELOVL2, PLPPR5, ECE1, VWDE, ZNF804B, TPM3, PRSS35, FCER1A, OLIG1, SH3BP4, SPHKAP, FCRL6, RTBDN, FLG2, PLOD2, AHCY, TAAR9, MIR4787, SFTA3, NCR1,
PALM3, SV2C, LRRK2, ABCA17P, NLGN4X, GRIK5, SLC29A1, APOE, SACK1A, ESRP2, GALNT14, KLF5, ZNF454, PTPN21, SEC31B, GALNT10, SLC17A4, GASK1A, GRIN3B, KHDRBS2, FHOD3, GP2, CNTNAP5, NUDT16L2P, NCR2,
FBXO16, ZNF418, GPRASP2, NETO2, DOC2A, CDKL1, ZNF365, CHAD, PHLDA2, KCTD1, NKAPL, EFNA1, ZNRF2P2, CHP2, MACROD2, KCND2, GPT2, MYOCD, NMBR, LOC644145, CAMK1G, SGK1, CNTLN, TMEFF2, PRRG4,
CAPSL, CCSER1, GNAO1-AS1, KCNQ5, NR1H4, TECTB, PLCG2, MIR4303, NPY, SNAR-C3, VPS37D, SLC5A5, LPAL2, NETO1, MIRLET7A2, FAM201A, OR51S1, PTGER3, ARVCF, TNK1, RAB9B, ST3GAL6, CLMB, RALYL, KCNJ2,
SEMA3F, OR51A7, PACSIN3, CALB1, TCEA3, KRTAP4-4, KCTD8, TRPC6, MOCOS, DSC2, DBX2, C10orf53, GUCY1B1, NPPC, CA14, PEG10, MEPE, MAP2, RHOV, TMEM196, RBMS1, LOC146513, MLLT3, SLC10A4, RAB42,
ERBB4, CEND1, ENOX1, GPR37L1, KRTAP2-2, PDE3A, ASXL3, TSHZ2, GAD1, TAMALIN, ELANE, SPINT1, NCR3LG1, OR6C1, CPNE7, CFAP263, VEGFA, OR6N1, FSTL1, PLAAT3, ZNF560, GRM3, IGFBP4, LPCAT2, MIR371B,
ITGB8, TPH2, ABCC13, CAND2, JMY, HLF, TBC1D16, HAMP, CCDC63, BASP1-AS1, PYGO1, CYP4F22, TMEM47, MIR663A, BCL11A, DACH2, TSC22D3, SNTG1, HPDL, CLEC12B, EPHB4, STMN2, CENPV, AIFM2, C9orf50,
SPACA7, RBM24, OR2AT4, DLL4, LOC113230, PTPRO, CXCL1, CDH7, CREB3L1, PAH, SMAD6, WDR72, GTF2IRD1, HELZ2, GOLGA8B, GRM6, MCHR2, CIMIP2C, LINC03042, ELN, WDR17, IL1RN, FGF20, DYNLT5, TBL1Y,
PDGFD, SULT6B1, MIR4634, DEFB126, P4HA2, LOC400940, MIR92B, L3MBTL4, FAM153B, SETBP1, SLC5A7, SMAGP, SERPING1, SNX32, SMO, NPPB, MIR4792, SYT12, TRIL, NALCN, TMEM229A, IL1R2, MNS1, TSPAN15, CHD7,
TNP1, SCUBE3, NOX5, PCDH17, G6PC1, ADAM22, ZNF300P1, MT1A, KIAA1217, SHISA3, NPNT, NPY5R, SGCZ, MIR609, HORMAD2, PARD6G, FXYD6, SERHL2, BCAR3, GNMT, WNT4, MB, EGR2, ADAMTS20, AZU1,
IL33, DIPK2B, KIT, OR1N2, GRHL1, UNC45B, OR7G3, RAD51AP2, CPNE4, SYCE1, GRM1, TACR3, SNAI1, SRSF12, FBLN7, CSTL1, ROR1, RNF217-AS1, EGFL6, TMEM145, COBLL1, MIR449C, C5orf52, EPHA3, PTGES,
FMNL2, DPYSL3, ZFP37, WNT9B, PERM1, BMAL1, CRYBB2, TLL1, RTL5, PLAAT5, PROK1, ARHGEF16, MMP10, B3GNT7, CCDC110, AKR7L, PRLH, LDLRAD1, GDAP1L1, GABRB2, RARRES1, CTNNA2, DEPDC1, LRIG1, SETD7,
IQGAP3, TUBB4A, FAM138B, ADGRA3, FRMPD4, COLEC12, RORA, CNTNAP1, LOC646268, LOC554223, PGLYRP4, SPON1, MCOLN2, WDR64, TUSC3, FZD1, IRS2, NPFFR2, EOMES, CIMIP5, VSIG10, EWSAT1, ARHGAP36, LRRIQ1, LOC283299,
CD24
